# Abnormality Of The Pharynx

Organism: Homo sapiens
Source: Harmonizome dataset DisGeNET Gene-Disease Associations
Set type: disease
Association: gene-disease associations curated from genetic association studies
Measurement: genetic association by data aggregation from genome-wide association and other genetic association studies

An anomaly of the pharynx, i.e., of the tubular structure extending from the base of the skull superiorly to the esophageal inlet inferiorly. (Human Phenotype Ontology, HP_0000600)

Genes (22):
HIRA TINF2 CTC1 SEC24C GP1BB PARN ARVCF TERT TBX1 SOX9 UFD1 NHP2 COMT WRAP53 NOP10 PABPN1 JMJD1C HSPG2 RREB1 RTEL1 USB1 DKC1

Link: https://www.disgenet.org/browser/0/1/0/C4025838
